Organism: Homo sapiens
Source: Harmonizome dataset HPO Gene-Disease Associations
Set type: phenotype
Association: gene-phenotype associations by mapping disease genes to disease phenotypes
Measurement: association by data aggregation

Genes (1):
RAB23

Gene set: complete duplication of the middle phalanges of the hand
A complete duplication affecting one or more of the middle phalanges of the hand. As opposed to a partial duplication were there is still a variable degree of fusion between the duplicated bones, a complete duplication leads to two separate bones appearing side to side (radio-ulnar axis) as seen on x-rays. A duplication leading to an accessory bone appearing in the proximo-distal axis on x-rays, this is actually a different entity called a pseudoepiphysis (see corresponding terms) sometimes also referred to as hyperphalangism. (Human Phenotype Ontology, HP_0010002)
Link: http://compbio.charite.de/hpoweb/showterm?id=HP:0010002
